Lysobacter antibioticus: curated Gene Ontology annotations
Source: UniProt-GOA
Evidence codes: EXP inferred from experiment; IDA direct assay; IMP mutant phenotype; ISS sequence or structural similarity

defense response to bacterium (biological process, GO:0042742)
- phzNO1 (Phenazine N-monooxygenase PhzNO1): involved in, IMP PMID:27145204

methylation (biological process, GO:0032259)
- phzM (Phenazine O-methyltransferase PhzM): involved in, IDA PMID:29510028

phenazine biosynthetic process (biological process, GO:0002047)
- phzM: involved in, IDA PMID:29510028
- phzS (Phenazine 1,6-dicarboxylic acid hydroxylase PhzS): involved in, IDA PMID:27145204; involved in, IDA PMID:29510028
- phzNO1: involved in, IDA PMID:27145204; involved in, IDA PMID:29510028

5-methylphenazine-1-carboxylate 1-monooxygenase (NADH) activity (molecular function, GO:0102169)
- phzS: enables, EXP PMID:29510028

FAD binding (molecular function, GO:0071949)
- phzS: enables, ISS
- phzNO1: enables, ISS

NADP binding (molecular function, GO:0050661)
- phzNO1: enables, ISS

O-methyltransferase activity (molecular function, GO:0008171)
- phzM: enables, IDA PMID:29510028

S-adenosyl-L-methionine binding (molecular function, GO:1904047)
- phzM: enables, IDA PMID:29510028

S-adenosylmethionine-dependent methyltransferase activity (molecular function, GO:0008757)
- phzM: enables, IDA PMID:29510028

cyclohexanone monooxygenase activity (molecular function, GO:0018667)
- phzNO1: enables, IDA PMID:27145204; enables, IDA PMID:29510028

identical protein binding (molecular function, GO:0042802)
- phzM: enables, IDA PMID:29510028

monooxygenase activity (molecular function, GO:0004497)
- phzS: enables, IDA PMID:27145204; enables, IDA PMID:29510028

protein homodimerization activity (molecular function, GO:0042803)
- phzM: enables, IDA PMID:29510028
